Transcription factor: ZNF729 (zinc finger protein 729)
Species: Homo sapiens
Database: ChEA3 tissue library, skin
Content: genes co-expressed with the factor in samples of this tissue

Co-expressed genes (300):
CTD-2325A15.3, RP11-382H24.2, H2BC2P, RP11-678D18.1, C1QBPP1, RP5-925F19.1, RP11-54J7.2, SLX9P3, KRT18P62, YWHAQP7, RP11-172C16.4, RP11-325P15.1, TOMM20P1, RP11-132E11.4, RP11-131O15.2, RP6-22P16.1, ZNF479, ASIC2, THUMPD3P1, HNRNPKP3, RP11-43D4.2, TACC1P1, BCO2, IQCF3, RP11-241F15.3,
CTD-2160D9.1, MTCO2P3, RPL12P5, TERF1P1, RP11-304C16.3, CCDC169, MTND5P17, AC092580.1, RP11-173A8.2, AC008565.1, AC016561.1, RP11-322L17.1, RP6-127F18.2, RP11-430C1.2, PRR13P7, RP11-346C16.1, MTCYBP9, RP4-682E18.1, RP11-81B23.1, MTND2P4, MTND5P33, RP1-261G23.4, MTND6P19, PPP1R2B, RP11-3D23.1,
HNRNPA1P72, NUTF2P8, MTCO2P7, RP11-326E7.1, LYPLA2P2, AC002486.2, MTND6P11, RP11-108N13.1, OR4A14P, MTND5P24, SPZ1, RPL36AP29, RP11-526A4.1, TPMTP4, MTND2P5, RP11-330M2.3, MTND4P5, CYLC1, RP11-287F9.1, GAPDHP26, SS18L2P1, MTND6P10, TRIM53BP, MTND6P16, FMO11P,
MTND5P41, FAM227B, CYP2C61P, DIRC1, MTND5P35, WFDC11, MTATP6P18, RP11-478B9.2, RP11-1217F2.17, DDX4, MTND6P9, RP11-342F21.1, SEC63P2, ATP8A2P2, TDRD15, MTND5P7, ATP5F1AP10, ARMC12, RP11-614F17.1, MTND6P17, C17orf100, PPP1R11P1, OR9I1, PACRGL, MTND2P33,
RPL37P1, CSN1S2AP, RP11-618I10.1, MPPE1P1, LRRC53, RPS4XP5, RP13-977J11.5, SRRM1P3, DYNLL1P4, OR2AL1P, MTCO2P18, ABITRAMP1, RP11-338N12.1, BRDTP1, RP11-359P18.7, RPL17P49, XKR3, HTN3, RP11-259P15.4, GABRG1, TRIM58, AP002962.1, ZNF840P, PAICSP7, AC019178.3,
MOCS1P1, MBL2, RP11-747H12.5, NT5CP2, YIPF7, RPL32P26, KRABD5, SRRM1P2, SEMG1, MTND5P6, ABCG2, MTND6P15, CTD-3233P19.8, HORMAD2, ADGRG4, RP3-474G15.1, MTND5P16, GRAMD4P3, RP11-749H20.3, WARS1P1, AGGF1P5, MTND6P13, ISCA1P2, CLEC6A, RP3-419C19.2,
SLC10A5P1, C1orf185, MAGEB4, SGO1P1, CIR1P2, NT5CP1, SLC7A13, RP11-560L11.1, LDHAL6CP, RP11-1267H10.4, RP11-225N10.3, MTCO3P45, TRIM60P13, F13B, KCNE4, AC136352.3, SKINT1L, ANKRD36BP2, MTND6P8, CDK5P1, RP11-326K13.2, KLHL1, TERF1P3, GTF2IP2, MTCO3P10,
KCNV1, RP11-273P3.1, ARHGAP15, SLC35G3, KHDC1L, NF1P1, SAR1AP4, RP11-795H16.2, MTND1P7, CBLN4, TRAPPC3L, DPY19L2P4, AS3MT, TERF1P2, RPL6P8, RPS6P21, ANKRD18DP, RP11-769N22.2, TLK1P1, RP11-483K5.2, SLFN12L, OR11A1, TBC1D32, CTB-95D12.1, ZDHHC15,
MTND3P19, CFTRP3, RP11-487I5.4, RP11-1217F2.22, RPS6P23, GRAMD4P7, HTN1, CYLC2, TOPAZ1, DCAF4L2, LRTM3, AP000797.2, FAM117B, ESPNL, TECRL, RP11-325M4.2, MTND2P13, NXNL2, PHOX2B, MTCO3P42, RP11-134K13.2, RP13-228J13.8, RP11-84O12.3, ASB4, RP11-399D15.1,
MTND6P5, ZNF660, CTC-507E12.1, MGAT4D, CSMD3, CYP46A1, LINC03043, MTCYBP12, AC013470.6, RP11-107P7.2, AC138517.4, RP11-455G16.1, CTD-3131K8.1, RPL36AP35, SLC38A6, ZSCAN22, SCD5, RP4-566D2.1, SNRPEP6, MTND5P31, MTND6P12, RP6-218J18.2, VN1R31P, BTF3P4, RP11-51L5.3,
TBC1D8B, ADH4, AL672296.1, XRCC2, MTND2P18, RP11-738O11.9, OR6C76, BEND6, ELOCP23, TMEM212, NME7, SPP2, TRIM22, ZNHIT3, C9orf43, UNC13C, SPAM1, RPL23AP31, GTF2IP3, GABRR3, PKMP3, RP1-249C1.1, OR7H2P, RP4-791C19.1, RP11-104D21.2,
RP3-416J7.1, GIMAP2, RP11-279E1.1, ZSCAN30, SMIM21, CLEC4D, SLC13A1, DELEC1, VN1R92P, EFCAB6, BET1, AC009161.1, ZPBP, RIMS2, MTCO3P39, MTND6P14, RP11-748L13.2, RPS27P26, HTRA4, AC016716.1, SLC17A6, AC009945.4, POTEC, RPS27AP3, MTND2P22
